# mitochondrial chromosome

Organism: Saccharomyces cerevisiae S288C
Source: Gene Ontology annotations
Aspect: cellular component
Evidence codes: IDA direct assay; IEA electronic annotation

A chromosome found in the mitochondrion of a eukaryotic cell.

Genes annotated directly (3):
- MGM101 (Mgm101p): located in, IEA
- ABF2 (DNA-binding protein ABF2): located in, IDA PMID:9581629
- RAD51 (recombinase RAD51): is active in, IDA PMID:26540255

Identifier: GO:0000262
Parent terms: is a chromosome; part of mitochondrial nucleoid
